Relations of Homo sapiens MIF in curated interaction databases, through Pathway Commons

MIF interacts with AAR2 (BioGRID) [PMID 28515276]; ADIRF (BioGRID) [PMID 35831314]; AGO2 (BioGRID) [PMID 35271311]; AHCYL1 (BioGRID) [PMID 35271311]; AKR1C2 (BioGRID) [PMID 26344197]; ANKRD26 (BioGRID) [PMID 35271311]; ANLN (BioGRID) [PMID 35271311]; ANP32B (BioGRID) [PMID 24981860]; ANXA11 (BioGRID) [PMID 26344197]; ANXA5 (BioGRID) [PMID 24981860]; ASB15 (BioGRID) [PMID 24337577]; ASXL1 (BioGRID) [PMID 36180891]; ATG5 (IntAct) [PMID 17353931]; ATP5IF1 (BioGRID) [PMID 24981860]; ATXN3 (BioGRID) [PMID 30455355]; BAG1 (BioGRID) [PMID 34428256]; BAP1 (BioGRID) [PMID 35446349]; BASP1 (BioGRID) [PMID 24981860]; BCAT1 (BioGRID) [PMID 33961781]; BCL2L11 (IntAct) [PMID 18677096]; BCOR (BioGRID) [PMID 35271311]; BEX3 (BioGRID) [PMID 21988832]; BIRC3 (BioGRID) [PMID 30948266]; BLM (BioGRID) [PMID 35271311]; BLTP3B (BioGRID) [PMID 35271311].
MIF interacts with BNIPL (BIND/BioGRID/HPRD) [PMID 12681488, 21988832]; CAD (BioGRID) [PMID 35271311]; CALM1 (BioGRID) [PMID 24981860]; CALM2 (BioGRID) [PMID 24981860]; CALM3 (BioGRID) [PMID 24981860]; CALR (BioGRID) [PMID 24981860]; CAPG (BioGRID) [PMID 26344197]; CCNB1 (BioGRID) [PMID 35271311]; CCNF (BioGRID) [PMID 33729478, 36114006]; CD74 (BIND/BioGRID/HPRD) [PMID 12782713]; CDC25C (BioGRID) [PMID 35271311]; CDC73 (BioGRID) [PMID 27462432]; CDK14 (BioGRID) [PMID 35271311]; CDK2 (BioGRID) [PMID 21319273]; CDK5RAP2 (BioGRID) [PMID 35271311]; CEP162 (BioGRID) [PMID 35271311]; CEP290 (IntAct/BioGRID) [PMID 26638075]; CEP55 (BioGRID) [PMID 35271311]; CEP85 (BioGRID) [PMID 35271311]; CFLAR (IntAct) [PMID 17353931]; CFTR (IntAct) [PMID 29924966, 31324722, 36012204]; CHD4 (BioGRID) [PMID 28977666]; CHMP4B (BioGRID) [PMID 31586073]; CLNS1A (BioGRID) [PMID 22939629]; CLSPN (BioGRID) [PMID 35271311].
MIF interacts with COPS5 (IntAct/BioGRID/HPRD) [PMID 11089976, 15757663, 26352431]; COPS6 (IntAct/HPRD) [PMID 15757663]; COPS7B (BioGRID) [PMID 24981860]; COX17 (BioGRID) [PMID 26344197]; CRIP1 (BioGRID) [PMID 26344197]; CSNK2A1 (BioGRID) [PMID 35271311]; CSPP1 (BioGRID) [PMID 35271311]; CTNND1 (BioGRID) [PMID 35271311]; CUL7 (BioGRID) [PMID 24711643]; CXCR2 (IntAct) [PMID 17435771]; DDA1 (BioGRID) [PMID 35271311]; DDB1 (BioGRID) [PMID 35271311]; DDRGK1 (BioGRID) [PMID 32807901]; DLAT (BioGRID) [PMID 33961781]; DLD (IntAct/BioGRID) [PMID 29128334]; DOCK7 (BioGRID) [PMID 35271311]; DSTN (BioGRID) [PMID 26344197]; DSTYK (IntAct) [PMID 17353931]; DYRK2 (IntAct/BioGRID) [PMID 32707033]; E2F4 (BioGRID) [PMID 35253629]; EFTUD2 (BioGRID) [PMID 28515276]; EGFR (IntAct/DIP/BioGRID) [PMID 26280537]; EIF1B (IntAct) [PMID 17353931]; ENO1 (BioGRID) [PMID 26344197]; ENTR1 (BioGRID) [PMID 35271311].
MIF interacts with EPB41 (IntAct) [PMID 17353931]; ESR1 (BioGRID) [PMID 23403292]; ESR2 (BioGRID) [PMID 29509190]; EXOSC7 (BioGRID) [PMID 34133714]; FAHD2A (BioGRID) [PMID 35831314]; FBXO11 (IntAct) [PMID 17353931]; FIBP (IntAct/BioGRID) [PMID 17353931]; FIGNL1 (BioGRID) [PMID 35271311]; FN1 (BioGRID) [PMID 19738201]; FSCN1 (BioGRID) [PMID 26344197]; FTSJ1 (IntAct) [PMID 17353931]; GABARAP (IntAct) [PMID 20562859]; GABARAPL1 (IntAct) [PMID 20562859]; GABARAPL2 (IntAct) [PMID 20562859]; GBE1 (BioGRID) [PMID 26344197]; GIGYF2 (BioGRID) [PMID 35271311]; GOLGA2 (BioGRID) [PMID 35271311]; GORASP2 (IntAct/BioGRID/HPRD) [PMID 16189514]; GOSR1 (BioGRID) [PMID 35271311]; H2BC3 (BioGRID) [PMID 27248496]; H4C1 (BioGRID) [PMID 27248496]; H4C11 (BioGRID) [PMID 27248496]; H4C12 (BioGRID) [PMID 27248496]; H4C13 (BioGRID) [PMID 27248496]; H4C14 (BioGRID) [PMID 27248496].
MIF interacts with H4C15 (BioGRID) [PMID 27248496]; H4C16 (BioGRID) [PMID 27248496]; H4C2 (BioGRID) [PMID 27248496]; H4C3 (BioGRID) [PMID 27248496]; H4C4 (BioGRID) [PMID 27248496]; H4C5 (BioGRID) [PMID 27248496]; H4C6 (BioGRID) [PMID 27248496]; H4C8 (BioGRID) [PMID 27248496]; H4C9 (BioGRID) [PMID 27248496]; HEXIM1 (BioGRID) [PMID 29845934]; HIC2 (BioGRID) [PMID 35271311]; HIF1A (BioGRID) [PMID 26352431]; HINT1 (BioGRID) [PMID 26344197]; HLA-B (IntAct) [PMID 17353931]; HMG20A (BioGRID) [PMID 35271311]; HMGN1 (BioGRID) [PMID 24981860]; HPRT1 (BioGRID) [PMID 35271311]; HSBP1 (BioGRID) [PMID 35271311]; HSP90AA1 (BioGRID) [PMID 22271573]; HSPE1 (BioGRID) [PMID 24981860]; HTRA1 (IntAct) [PMID 28726057]; IGBP1 (BioGRID) [PMID 22939629]; IKBKE (IntAct) [PMID 17353931]; ILK (IntAct) [PMID 17353931]; INS (BioGRID) [PMID 32457219].
MIF interacts with ITGA4 (BioGRID) [PMID 22623428]; JUN (BioGRID) [PMID 35271311]; JUND (HPRD) [PMID 12032852]; KBTBD4 (BioGRID) [PMID 33417871]; LAP3 (BioGRID) [PMID 26344197]; LARP7 (BioGRID) [PMID 29845934]; LDHA (BioGRID) [PMID 26344197]; LDHB (BioGRID) [PMID 26344197]; LMO7 (BioGRID) [PMID 35271311]; LRCH1 (BioGRID) [PMID 35271311]; LRCH2 (BioGRID) [PMID 35271311]; LRCH3 (BioGRID) [PMID 35271311]; LRRK2 (IntAct/BioGRID) [PMID 31046837]; MAGED1 (BioGRID) [PMID 35271311]; MAP1LC3A (IntAct) [PMID 20562859]; MAP1LC3B (IntAct) [PMID 20562859]; MAPK6 (BioGRID) [PMID 35271311]; MAPT (IntAct) [PMID 35063084]; MARCKS (BioGRID) [PMID 24981860]; MBIP (BioGRID) [PMID 35271311]; MCM2 (BioGRID) [PMID 25963833, 35271311]; MCM4 (BioGRID) [PMID 35271311]; MCM6 (BioGRID) [PMID 35271311]; MCM7 (BioGRID) [PMID 35271311]; MCM8 (BioGRID) [PMID 35271311].
MIF interacts with MDH2 (BioGRID) [PMID 24981860]; MEPCE (BioGRID) [PMID 29845934]; MKNK2 (IntAct/BioGRID) [PMID 26496610]; MPG (IntAct) [PMID 17353931]; MPI (BioGRID) [PMID 26344197]; MRNIP (BioGRID) [PMID 35271311]; MTBP (BioGRID) [PMID 35271311]; MYC (BioGRID) [PMID 29467282, 36424410]; MYCN (BioGRID) [PMID 35013218]; NAA40 (BioGRID) [PMID 33916271]; NANP (BioGRID) [PMID 26344197]; NCOA2 (BioGRID) [PMID 35271311]; NCOA3 (BioGRID) [PMID 35271311]; NCOR1 (BioGRID) [PMID 35271311]; NDUFS1 (BioGRID) [PMID 35271311]; NDUFV1 (BioGRID) [PMID 35831314]; NEDD4 (IntAct/BioGRID) [PMID 24981860]; NF1 (BioGRID) [PMID 35271311]; NME1 (BioGRID/HPRD) [PMID 18815136]; NME7 (BioGRID) [PMID 35271311]; NOL11 (BioGRID) [PMID 35271311]; NSRP1 (BioGRID) [PMID 35271311]; NTAQ1 (IntAct/BioGRID) [PMID 25416956, 31515488]; ODAD2 (BioGRID) [PMID 35271311]; OGT (BioGRID) [PMID 35271311].
MIF interacts with OIP5 (BioGRID) [PMID 35271311]; OPTN (BioGRID) [PMID 33545068]; PABPC1 (BioGRID) [PMID 26344197]; PAICS (BioGRID) [PMID 26344197]; PAIP1 (BioGRID) [PMID 35271311]; PARK7 (BioGRID) [PMID 24981860, 26344197]; PCBP1 (BioGRID) [PMID 26344197]; PCMT1 (BioGRID) [PMID 26344197]; PDCD6 (BioGRID) [PMID 26344197]; PDCD6IP (BioGRID) [PMID 26344197]; PDHA1 (BioGRID) [PMID 33961781]; PDHB (BioGRID) [PMID 33961781]; PDHX (BioGRID) [PMID 33961781]; PDIA3 (BioGRID) [PMID 24981860]; PDIA4 (BioGRID) [PMID 24981860]; PDK3 (BioGRID) [PMID 33961781]; PEBP1 (BioGRID) [PMID 24981860, 35831314]; PFN1 (BioGRID) [PMID 24981860]; PGAM1 (BioGRID) [PMID 24981860]; PGK1 (BioGRID) [PMID 24981860]; PHF14 (BioGRID) [PMID 35271311]; PIH1D1 (BioGRID) [PMID 28515276]; PINK1 (BioGRID) [PMID 31300519]; PINX1 (IntAct) [PMID 17353931]; PIR (BioGRID) [PMID 26344197, 35831314].
MIF interacts with PML (BioGRID) [PMID 35271311]; PPIB (BioGRID) [PMID 24981860]; PPM1B (BioGRID) [PMID 37506885]; PPP4C (BioGRID) [PMID 35271311]; PRKAB1 (IntAct) [PMID 17353931]; PRKN (BioGRID) [PMID 32929329, 35256949]; PROSER3 (BioGRID) [PMID 35271311]; PRPF8 (BioGRID) [PMID 28515276]; PSME3 (BioGRID) [PMID 35271311]; PTMA (BioGRID) [PMID 24981860]; PTMS (BioGRID) [PMID 24981860]; PTPN23 (BioGRID) [PMID 35271311]; RAB1A (BioGRID) [PMID 35271311]; RAB1B (BioGRID) [PMID 35271311]; RAB2A (BioGRID) [PMID 35271311]; RABAC1 (BioGRID) [PMID 35271311]; RBM14 (BioGRID) [PMID 35271311]; RBM45 (IntAct/BioGRID) [PMID 26979993]; RECQL4 (BioGRID) [PMID 29229926]; REPS1 (BioGRID) [PMID 35271311]; RPRD2 (BioGRID) [PMID 35271311]; S100A11 (BioGRID) [PMID 35831314]; S100A7 (HPRD) [PMID 12032852]; SCFD1 (BioGRID) [PMID 35271311]; SEC22A (BioGRID) [PMID 33961781].
MIF interacts with SEC22B (BioGRID) [PMID 35271311]; SHKBP1 (BioGRID) [PMID 35271311]; SIPA1L1 (BioGRID) [PMID 35271311]; SIPA1L2 (BioGRID) [PMID 35271311]; SNCA (BioGRID) [PMID 36634849]; SOBP (BioGRID) [PMID 35271311]; SOD1 (IntAct/BioGRID) [PMID 24981860, 29128334]; SPDL1 (BioGRID) [PMID 30258100]; SPR (BioGRID) [PMID 26344197]; SRCIN1 (BioGRID) [PMID 35271311]; STMN1 (BioGRID) [PMID 24981860]; STRN4 (IntAct/HPRD) [PMID 16169070]; STUB1 (BioGRID) [PMID 22271573]; SUMO1 (BioGRID) [PMID 35271311]; SUMO2 (BioGRID) [PMID 24981860]; TAF1 (BIND) [PMID 12808131]; TBK1 (BioGRID) [PMID 35271311]; TBKBP1 (BioGRID) [PMID 35271311]; TCEAL4 (BioGRID) [PMID 35271311]; TCF20 (BioGRID) [PMID 35271311]; TEX101 (IntAct/BioGRID) [PMID 30097533]; TFCP2 (BioGRID) [PMID 31501420]; TICRR (BioGRID) [PMID 35271311]; TIGD1 (BioGRID) [PMID 35271311]; TIMM13 (BioGRID) [PMID 26344197].
MIF interacts with TKT (BioGRID) [PMID 24981860, 26344197]; TMED10 (BioGRID) [PMID 35271311]; TMED9 (BioGRID) [PMID 35271311]; TNFRSF10D (IntAct) [PMID 17353931]; TNFRSF14 (IntAct) [PMID 17353931]; TNIP2 (BioGRID) [PMID 27609421]; TNRC6A (BioGRID) [PMID 35271311]; TNRC6B (BioGRID) [PMID 35271311]; TNRC6C (BioGRID) [PMID 35271311]; TP53 (BioGRID/HPRD) [PMID 18815136, 26980763]; TPI1 (BioGRID) [PMID 24981860]; TRAF6 (IntAct) [PMID 17353931]; TRIM24 (IntAct/BioGRID) [PMID 24981860]; TRIM25 (IntAct) [PMID 22810585]; TRIM67 (BioGRID) [PMID 36215168]; TRIM8 (BioGRID) [PMID 35271311]; UBE2I (BioGRID) [PMID 34133714]; UBR5 (BioGRID) [PMID 35271311]; UCHL1 (HPRD) [PMID 12032852]; UFL1 (BioGRID) [PMID 32807901]; UFM1 (BioGRID) [PMID 26344197]; UPF2 (BioGRID) [PMID 15231747]; UTP14A (BioGRID) [PMID 35271311]; VCAM1 (IntAct/BioGRID) [PMID 19738201, 22623428]; VCL (BIND) [PMID 15163412].
MIF interacts with VHL (IntAct/BioGRID) [PMID 17353931, 21942715]; VIRMA (BioGRID) [PMID 29507755]; VPS26A (IntAct/BioGRID) [PMID 26496610]; WDCP (BioGRID) [PMID 35271311]; WDR82 (BioGRID) [PMID 35271311]; YAP1 (BioGRID) [PMID 31501420]; YKT6 (BioGRID) [PMID 26344197]; ZBTB10 (BioGRID) [PMID 35271311]; ZBTB33 (BioGRID) [PMID 35271311]; ZC3H18 (BioGRID) [PMID 29298432]; ZC3H4 (BioGRID) [PMID 35271311]; ZFP36L2 (BioGRID) [PMID 29449217]; ZNF408 (BIND/IntAct/BioGRID/HPRD) [PMID 15231747]; ZRANB1 (BioGRID) [PMID 35944360].